Organism: Homo sapiens
Source: Harmonizome dataset DISEASES Text-mining Gene-Disease Association Evidence Scores
Set type: disease
Association: gene-disease associations from automated text-mining of biomedical literature
Measurement: association by text-mining

Genes (36):
UPK3A, KRT20, KRT7, PPP2R1A, CCL25, NRAS, PIK3CA, WT1, KRAS, CA6, CYP2B6, THBD, HRAS, ST14, POU5F1, STAR, ARID1A, CTNNB1, TP53, S100P, CYLD, GHSR, ENO2, TG, HNF1B,
HGF, CDKN2A, BSG, VIM, KRT18, GATA3, KRT8, TYMP, PTEN, NTS, SULT2A1

Gene set: ovarian brenner tumor
